microRNA set: Txnip
Species: Mus musculus
Database: miEAA, NPInter mature

microRNAs (20):
mmu-miR-302d-3p, mmu-miR-301b-3p, mmu-miR-294-3p, mmu-miR-93-3p, mmu-miR-20a-3p, mmu-miR-17-3p, mmu-miR-6383, mmu-miR-6240, mmu-miR-27b-3p, mmu-miR-291a-3p, mmu-miR-301a-3p, mmu-miR-690, mmu-miR-139-3p, mmu-miR-302a-3p, mmu-miR-302b-3p, mmu-miR-106a-5p, mmu-miR-20b-3p, mmu-miR-295-3p, mmu-miR-191-3p, mmu-miR-106b-3p
